Organism: Rattus norvegicus
Source: Gene Ontology annotations
Aspect: biological process
Evidence codes: IBA biological aspect of ancestor; IDA direct assay; IEA electronic annotation; ISO sequence orthology; ISS sequence or structural similarity; TAS traceable author statement

Genes annotated directly (30):
- Sdr16c5 (short chain dehydrogenase/reductase family 16C, member 5): involved in, IBA; IEA; ISO
- Rdh11: involved in, ISO
- Rbp2: involved in, TAS PMID:3029082
- Akr1b10 (aldo-keto reductase family 1 member B10): involved in, IDA PMID:20709016
- Retsat: involved in, IBA; ISO; ISS PMID:15358783
- Hsd17b6 (hydroxysteroid (17-beta) dehydrogenase 6): involved in, IBA
- Lrat: acts upstream of or within, ISO | involved in, IDA PMID:14642897; IDA PMID:2253789; IDA PMID:8460936; IDA PMID:9244401; 3 more
- Adh6a (alcohol dehydrogenase 6A (class V)): involved in, IBA
- Cyp1a1 (cytochrome P450, family 1, subfamily a, polypeptide 1): involved in, ISS; IEA; ISO
- Aldh1a1 (aldehyde dehydrogenase 1 family, member A1): acts upstream of or within, ISO | involved in, IEA
- Adh4 (alcohol dehydrogenase 4 (class II), pi polypeptide): involved in, ISS; ISO
- Fabp1 (fatty acid binding protein 1): acts upstream of or within, ISO
- Akr1b15 (aldo-keto reductase family 1 member B15): involved in, IDA PMID:20709016; IEA
- Adh6 (alcohol dehydrogenase 6 (class V)): involved in, IBA
- Rdh16: involved in, IDA PMID:7499345; IBA; IEA
- Cyp1a2 (cytochrome P450, family 1, subfamily a, polypeptide 2): involved in, ISS; IEA; ISO
- Rbp4: acts upstream of or within, ISO | involved in, IEA; ISO
- Rbp1: acts upstream of or within, ISO | involved in, IDA PMID:14642897
- Rdh8: acts upstream of or within, ISO | involved in, IBA
- Plb1 (phospholipase B1): involved in, IDA PMID:8117729
- Rdh12: involved in, IEA; ISO
- Cyp3a2 (cytochrome P450, family 3, subfamily a, polypeptide 2): involved in, ISO
- Rpe65 (retinoid isomerohydrolase RPE65): involved in, IDA PMID:3603006
- Cyp2d4 (cytochrome P450, family 2, subfamily d, polypeptide 4): involved in, ISO
- Rdh7: involved in, IBA; IEA
- Adh1c (alcohol dehydrogenase 1C (class I), gamma polypeptide): acts upstream of or within, ISO | involved in, IBA
- Rdh10: involved in, IEA; ISO
- Cyp1b1 (cytochrome P450, family 1, subfamily b, polypeptide 1): involved in, ISS; IEA; ISO
- Rdh14: acts upstream of or within, ISO | involved in, ISO
- Adh7 (alcohol dehydrogenase 7 (class IV), mu or sigma polypeptide): acts upstream of or within, ISO | involved in, IDA PMID:10829036; IBA; IEA

Genes annotated directly: involved in, IEA (33):
Akr1b1 Aldh1a2 Aldh1a3 Awat2 Bco1 Cel Ces1a Ces1c Ces1d Ces1dl1 Ces1e Ces1f Ces2a Ces2c Ces2e Ces2el1 Ces2f Ces2h Ces2i Ces2j Cesl1 Cyp2j4 Dgat1 Dgat2 Dhrs2
Dhrs3 Dhrs4 Dhrs7 Lipe Pnlip Pnpla2 Pnpla4 Rdh13

GO term: retinol metabolic process
The chemical reactions and pathways involving retinol, one of the three compounds that makes up vitamin A.
Identifier: GO:0042572
Synonyms: retinol metabolism; vitamin A1 alcohol metabolic process; vitamin A1 alcohol metabolism; vitamin A1 metabolic process; vitamin A1 metabolism
Parent terms: is a retinoid metabolic process; is a primary alcohol metabolic process; is a hormone metabolic process; is a olefinic compound metabolic process
